# milker's nodule

Organism: Mus musculus
Source: Rat Genome Database disease ontology annotations
Evidence codes: IMP mutant phenotype

A viral infectious disease that results in infection of cattle and humans, located in skin, has material basis in Pseudocowpox virus (Parapoxvirus pseudocowpox), which is transmitted by contact with the infected cow teats, or transmitted by fomites. The infection results in formation of lesions on the fingers, hands, and forearms and has symptom fever, has symptom lymphangitis, and has symptom lymphadenopathy.

Genes annotated directly (2):
- Tlr3 (toll-like receptor 3): severity, IMP PMID:18097050
- Prf1 (perforin 1 (pore forming protein)): IMP PMID:22396645

Further genes annotated to more specific terms (14):
Eif2ak2 Foxp3 Irf1 Klrk1 Mapk8 Mavs Mthfr Ripk3 Rnasel Scn2a Tlr2 Tnfrsf8 Tnfsf8 Was

Identifier: DOID:8729
Synonyms: Milker's Node; Milker's Nodes; Milker Nodes; milker nodule; milkers' node; Milkers Nodes
Parent terms: is a DNA Virus Infections
Child terms with annotated genes: vaccinia (6); smallpox (2); molluscum contagiosum (2); Infectious Ectromelia (4)
